Organism: Drosophila melanogaster
Source: Alliance of Genome Resources disease annotations
Evidence codes: IEA electronic annotation

Associated genes (1):
- wts (warts): implicated via orthology, IEA based on lats2 (Dre)

Further genes annotated to more specific terms (11):
awd, Coq6, Kdm4A, Kdm4B, Lztr1, Mer, Nf1, p53, pn, Pvr, Snr1

Disease: peripheral nerve sheath neoplasm
A peripheral nervous system neoplasm that is located in the connective tissue surrounding nerves.
Identifier: DOID:3193
Synonyms: neoplasm of the nerve sheath; nerve sheath tumour
Parent terms: is a peripheral nervous system neoplasm; is a Nerve Sheath Neoplasms
Child terms with annotated genes: malignant peripheral nerve sheath tumor (3); neurofibroma (8)
